# GOBP_ESTABLISHMENT_OF_PROTEIN_LOCALIZATION_TO_CHROMOSOME

Organism: Mus musculus
Source: MSigDB 2026.2.Mm, GO biological process

establishment of protein localization to chromosome

Members (24):
Acd, Brca2, Cct6a, Ctcfl, H1f5, Lrwd1, Macroh2a1, Macroh2a2, Mir208b, Nabp2, Nipbl, Parp1, Pot1a, Pot1b, Ruvbl2, Spdya, Spidr, Tcp1, Terf1, Tert, Usp7, Wbp2, Wrap53, Zfp827

Exact source: GO:0070199
